# MP_ABNORMAL_EXTRAHEPATIC_BILE_DUCT_MORPHOLOGY

Organism: Mus musculus
Source: MSigDB 2026.2.Mm, Mammalian Phenotype Ontology

any structural anomaly of the passages external to the liver for the conveyance of bile

Members (14):
- Arl3 (ADP-ribosylation factor-like 3)
- Coro1c (coronin, actin binding protein 1C)
- Ehbp1l1 (EH domain binding protein 1-like 1)
- Hes1 (hes family bHLH transcription factor 1)
- Morc2a (microrchidia 2A)
- Mybphl (myosin binding protein H-like)
- Pkd1 (polycystin 1, transient receptor potential channel interacting)
- Pkhd1 (polycystic kidney and hepatic disease 1)
- Rala (Ras like proto-oncogene A)
- Shh (sonic hedgehog signaling molecule)
- Sox17 (SRY (sex determining region Y)-box 17)
- Thbs1 (thrombospondin 1)
- Trappc9 (trafficking protein particle complex 9)
- Zmynd11 (zinc finger, MYND domain containing 11)

Exact source: MP:0009498
